Relations of Homo sapiens NLGN2 in curated interaction databases, through Pathway Commons

NLGN2 interacts with ADCY9 (BioGRID) [PMID 33961781]; ASIC4 (BioGRID) [PMID 33961781]; B3GAT1 (BioGRID) [PMID 34079125]; B3GAT2 (BioGRID) [PMID 33961781]; B3GAT3 (IntAct/BioGRID) [PMID 26186194, 28514442, 33961781]; BTNL2 (BioGRID) [PMID 33961781]; C1QB (BioGRID) [PMID 33961781]; CD1B (BioGRID) [PMID 33961781]; CDHR4 (BioGRID) [PMID 33961781]; CFC1 (BioGRID) [PMID 33961781]; CLU (IntAct/BioGRID) [PMID 28514442, 33961781]; CRISP2 (IntAct/BioGRID) [PMID 28514442, 33961781]; CST11 (BioGRID) [PMID 33961781]; DEFB135 (BioGRID) [PMID 33961781]; DHFR2 (BioGRID) [PMID 33961781]; DKKL1 (IntAct/BioGRID) [PMID 28514442]; DLG2 (BioGRID) [PMID 9278515]; DLG3 (BioGRID) [PMID 9278515]; DLG4 (BioGRID/HPRD) [PMID 9278515]; DNAJB9 (BioGRID) [PMID 33961781]; DNASE1L1 (BioGRID) [PMID 33961781]; ECEL1 (BioGRID) [PMID 33961781]; ELAVL1 (BioGRID) [PMID 19322201]; GPIHBP1 (BioGRID) [PMID 33961781]; GZMH (BioGRID) [PMID 33961781].
NLGN2 interacts with HLA-C (BioGRID) [PMID 33961781]; HLA-DQA1 (BioGRID) [PMID 33961781]; HLA-G (BioGRID) [PMID 33961781]; HNRNPL (BioGRID) [PMID 28611215]; HS2ST1 (BioGRID) [PMID 33961781]; HTR3A (IntAct/BioGRID) [PMID 28514442, 33961781]; IDS (BioGRID) [PMID 33961781]; KLRC1 (BioGRID) [PMID 33961781]; LYZL2 (IntAct/BioGRID) [PMID 28514442, 33961781]; MAN1A1 (BioGRID) [PMID 33961781]; MDGA1 (BioGRID) [PMID 23248271]; NAAA (BioGRID) [PMID 33961781]; NLGN3 (IntAct/BioGRID) [PMID 28514442, 33961781]; NMS (BioGRID) [PMID 33961781]; NRXN1 (BioGRID/HPRD) [PMID 8576240]; NRXN2 (BioGRID) [PMID 8576240]; NRXN3 (BioGRID) [PMID 8576240]; PATE1 (BioGRID) [PMID 33961781]; PATJ (HPRD) [PMID 9647694]; PDGFRA (BioGRID) [PMID 33961781]; PRTN3 (BioGRID) [PMID 33961781]; RLN1 (BioGRID) [PMID 33961781]; RYK (BioGRID) [PMID 33961781]; SEMA4B (BioGRID) [PMID 33961781]; SFTPC (BioGRID) [PMID 33961781].
NLGN2 interacts with SNX27 (BioGRID) [PMID 34315543]; ST8SIA4 (IntAct/BioGRID) [PMID 28514442, 33961781]; ST8SIA5 (BioGRID) [PMID 33961781]; SUSD4 (IntAct/BioGRID) [PMID 26186194, 28514442, 33961781]; TAFA2 (BioGRID) [PMID 33961781]; TAFAZZIN (BioGRID) [PMID 33961781]; TMEM106A (BioGRID) [PMID 33961781]; TNFSF18 (BioGRID) [PMID 33961781]; TOP3B (BioGRID) [PMID 35748872]; TRIM25 (BioGRID) [PMID 29117863]; TTC5 (IntAct/BioGRID) [PMID 28514442, 33961781]; UGT1A7 (BioGRID) [PMID 33961781]; UPK2 (BioGRID) [PMID 33961781].